Organism: Rattus norvegicus
Source: miEAA, GO Annotations indirect mature

microRNAs (2):
- rno-miR-16-5p
- rno-miR-34a-5p

microRNA set: homologous chromosome pairing at meiosis (GO:0007129)
